microRNA set: SNRPD3
Species: Homo sapiens
Database: miEAA, miRTarBase mature

microRNAs (105):
hsa-let-7d-3p, hsa-miR-1205, hsa-miR-1206, hsa-miR-124-3p, hsa-miR-1247-3p, hsa-miR-1273h-5p, hsa-miR-1285-3p, hsa-miR-1306-5p, hsa-miR-142-5p, hsa-miR-149-3p, hsa-miR-183-5p, hsa-miR-190a-3p, hsa-miR-193b-3p, hsa-miR-196a-3p, hsa-miR-218-5p, hsa-miR-24-3p, hsa-miR-2861, hsa-miR-30b-3p, hsa-miR-30c-1-3p, hsa-miR-30c-2-3p, hsa-miR-3122, hsa-miR-3155a, hsa-miR-3155b, hsa-miR-3165, hsa-miR-3187-5p,
hsa-miR-330-3p, hsa-miR-340-5p, hsa-miR-363-3p, hsa-miR-3665, hsa-miR-3689a-3p, hsa-miR-3689b-3p, hsa-miR-3689c, hsa-miR-3714, hsa-miR-383-3p, hsa-miR-3913-5p, hsa-miR-410-3p, hsa-miR-4284, hsa-miR-4330, hsa-miR-4418, hsa-miR-4456, hsa-miR-4470, hsa-miR-450a-1-3p, hsa-miR-454-5p, hsa-miR-4676-5p, hsa-miR-4680-5p, hsa-miR-4722-5p, hsa-miR-4728-5p, hsa-miR-4736, hsa-miR-4738-3p, hsa-miR-4743-5p,
hsa-miR-4766-5p, hsa-miR-484, hsa-miR-490-3p, hsa-miR-500a-5p, hsa-miR-501-3p, hsa-miR-5011-5p, hsa-miR-502-3p, hsa-miR-508-5p, hsa-miR-509-3-5p, hsa-miR-509-5p, hsa-miR-5189-5p, hsa-miR-541-3p, hsa-miR-548aj-5p, hsa-miR-548f-5p, hsa-miR-548g-5p, hsa-miR-548x-5p, hsa-miR-5590-3p, hsa-miR-575, hsa-miR-6077, hsa-miR-612, hsa-miR-649, hsa-miR-6511b-5p, hsa-miR-6512-3p, hsa-miR-6513-5p, hsa-miR-654-5p,
hsa-miR-661, hsa-miR-6720-5p, hsa-miR-6721-5p, hsa-miR-6749-5p, hsa-miR-6758-5p, hsa-miR-6774-5p, hsa-miR-6779-5p, hsa-miR-6780a-5p, hsa-miR-6785-5p, hsa-miR-6788-5p, hsa-miR-6799-5p, hsa-miR-6808-5p, hsa-miR-6811-5p, hsa-miR-6830-5p, hsa-miR-6849-3p, hsa-miR-6856-5p, hsa-miR-6858-3p, hsa-miR-6860, hsa-miR-6883-3p, hsa-miR-6883-5p, hsa-miR-6890-3p, hsa-miR-6893-5p, hsa-miR-7106-5p, hsa-miR-766-3p, hsa-miR-766-5p,
hsa-miR-7977, hsa-miR-8080, hsa-miR-887-5p, hsa-miR-939-3p, hsa-miR-940
